GO0042730 fibrinolysis
Homo sapiens, miEAA, miRWalk GO mature

microRNAs (20):
hsa-miR-30c-5p, hsa-miR-99a-5p, hsa-miR-145-5p, hsa-miR-1-3p, hsa-miR-16-5p, hsa-miR-155-5p, hsa-miR-192-5p, hsa-miR-301a-3p, hsa-miR-143-3p, hsa-miR-138-5p, hsa-miR-204-5p, hsa-miR-9-5p, hsa-miR-26b-5p, hsa-miR-215-5p, hsa-miR-23b-3p, hsa-miR-124-3p, hsa-miR-335-5p, hsa-miR-21-5p, hsa-miR-193b-3p, hsa-let-7b-5p
